Organism: Sus scrofa
Source: Gene Ontology annotations
Aspect: molecular function
Evidence codes: IBA biological aspect of ancestor; IEA electronic annotation

Genes annotated directly (3):
- MAPRE1: enables, IBA; IEA
- MAPRE2: enables, IBA; IEA
- MAPRE3: enables, IBA; IEA

Genes annotated directly: enables, IEA (6):
- APC (APC regulator of WNT signaling pathway)
- CKAP5 (cytoskeleton associated protein 5)
- KIF18A (kinesin family member 18A)
- KIF2C (kinesin family member 2C)
- KNSTRN (kinetochore localized astrin (SPAG5) binding protein)
- NUMA1 (nuclear mitotic apparatus protein 1)

Genes annotated directly: enables, IBA (5):
CLIP1, CLIP2, CLIP3, CLIP4, TBCB

GO term: microtubule plus-end binding
Binding to the plus end of a microtubule.
Identifier: GO:0051010
Parent terms: is a microtubule binding
